Gene set: positive regulation of immunoglobulin mediated immune response
Species: Homo sapiens
Database: Harmonizome dataset GO Biological Process Annotations
Description: Any process that activates or increases the frequency, rate, or extent of an immunoglobulin mediated immune response. (Gene Ontology, GO_0002891)
Link: http://amigo.geneontology.org/amigo/term/GO:0002891
Set type: biological process
Association: gene-biological process associations from curated gene annotations
Measurement: association by literature curation

Genes (25):
STAT6, TBX21, TGFB1, FCER2, LTA, NSD2, TNF, XCL1, HPX, IL4, FCER1A, TNFSF4, NECTIN2, FCER1G, CD40, EXOSC3, CLCF1, CD28, C3, PAXIP1, CD226, IL2, NOD2, TNFSF13, IFNG
